# Joubert syndrome with Jeune asphyxiating thoracic dystrophy

Organism: Homo sapiens
Source: GenCC gene-disease validity submissions

Genes (2):
- KIAA0586 (KIAA0586): supportive (autosomal recessive, Orphanet) PMID:26386044
- CSPP1 (centrosome and spindle pole associated protein 1): supportive (autosomal recessive, Orphanet) PMID:24360808

Identifier: MONDO:0018342
